# PMC4523944-DataSheet1.PDF-33-MBNL2 MBNL2

Organism: Homo sapiens
Source: Enrichr library Rummagene transcription factors
Set type: gene sets mined from supplementary tables of open-access papers
Resource: https://rummagene.com/

Genes (42):
HNRNPK, PPP2R5C, JMJD7, MAP1LC3B2, GSG1, MZT2B, AGAP3, FOXN2, DNM1, MUL1, BANF1, SPP2, EHD4, FAM3C, STAU1, CDK19, COX7C, ATXN10, EIF3L, MZT2A, MT2A, OR6K6, HBZ, DIABLO, ATAD3B,
ATAD3C, STX2, NKX2-5, HELT, SFXN4, ATAD3A, MGA, UQCC4, MT1X, CSTF3, DDX6, PAF1, TMEM89, MAP1LC3B, PSMC2, RHBDD1, CD63

Study: PMC4523944
